Organism: Homo sapiens
Source: Gene Ontology annotations
Aspect: biological process
Evidence codes: IBA biological aspect of ancestor; IDA direct assay; IEA electronic annotation; IMP mutant phenotype; ISS sequence or structural similarity

Genes annotated directly (10):
- CHN1 (chimerin 1): involved in, ISS; IBA; IEA
- EPHA4 (EPH receptor A4): involved in, ISS; IEA
- FGF8 (fibroblast growth factor 8): involved in, IEA
- LHX1 (LIM homeobox 1): involved in, ISS; IEA
- LMO4 (LIM domain only 4): involved in, IEA
- NRP1 (neuropilin 1): involved in, ISS; IEA
- PLXNA4 (plexin A4): involved in, ISS (occurs in visceromotor neuron); IEA
- SEMA3A (semaphorin 3A): involved in, ISS (results in movement of visceromotor neuron); IBA
- SLIT1 (slit guidance ligand 1): involved in, IMP PMID:16162649; IEA
- SLIT2 (slit guidance ligand 2): involved in, IDA PMID:10102268; IEA

Genes annotated directly: involved in, IBA (5):
- RAC3 (Rac family small GTPase 3)
- PLXNA3 (plexin A3)
- ARK2C (arkadia (RNF111) C-terminal like ring finger ubiquitin ligase 2C)
- RAC1 (Rac family small GTPase 1)
- KIF5C (kinesin family member 5C)

Further genes annotated to more specific terms (2):
- SEMA3F (semaphorin 3F)
- NRP2 (neuropilin 2)

GO term: motor neuron axon guidance
The process in which the migration of an axon growth cone of a motor neuron is directed to a specific target site in response to a combination of attractive and repulsive cues.
Identifier: GO:0008045
Synonyms: motoneuron axon guidance; motor axon guidance; motor axon pathfinding
Parent terms: is a axon guidance
Child terms with annotated genes: branchiomotor neuron axon guidance (6)
